sperm mitochondrion organization
Drosophila melanogaster, Gene Ontology annotations

A process that is carried out at the cellular level which results in the assembly, arrangement of constituent parts, or disassembly of sperm mitochondria; the process in which they take on their characteristic morphology; they are flattened, elongated, and arranged circumferentially into a tight helical coil around the tail-dense fibers of the mature sperm.

Identifier: GO:0030382
Synonyms: sperm mitochondria organisation
Parent terms: is a mitochondrion organization
Aspect: biological process
Evidence codes: IMP mutant phenotype

Genes annotated directly (9):
- PolG1 (DNA polymerase gamma subunit 1): involved in, IMP PMID:28318978
- fzo (fuzzy onions): involved in, IMP PMID:18799731
- Pink1 (PTEN-induced putative kinase 1): involved in, IMP PMID:16672980; IMP PMID:16672981; IMP PMID:18799731
- milt (milton): involved in, IMP PMID:18690063
- ref(2)P (refractory to sigma P): involved in, IMP PMID:24157867
- porin (porin): involved in, IMP PMID:20949033
- park (parkin): involved in, IMP PMID:12642658; IMP PMID:18799731
- EndoG (Endonuclease G): involved in, IMP PMID:28318978
- Drp1 (Dynamin related protein 1): involved in, IMP PMID:18690063
